# PMC3023199 F4

Organism: Homo sapiens
Source: Enrichr library PFOCR Pathways 2023
Set type: genes read from a pathway figure of a published paper
Resource: https://pfocr.wikipathways.org/

Genes (9):
LSS, MVK, POR, SQLE, ACACA, SREBF1, GPAM, PMVK, FAS

Study: PMC3023199
